DisGeNET Gene-Disease Associations
Organism: Homo sapiens
Source: Harmonizome
Gene-disease associations sourced from curated repositories, GWAS catalogues, animal models and the scientific literature

MPLKIP (Tricho-Thiodystrophy Disorder)
IFNA1, IFNA13, IFNG, IL2 (Constitutional Aplastic Anemia)
IL6 (Acquired Factor Xiii Deficiency)
NF2 (Schwannoma, Acoustic, Bilateral)
CDK4, CDKN2A, POT1, S100A4 (Familial Malignant Melanoma Of Skin)
HPRT1, PRPS1, SLC12A3, SLC22A12, ZNF365 (Uric Acid Urolithiasis)
G6PD (Acquired Methemoglobinemia)
ERCC2, ERCC3, GTF2E2, GTF2H5, MPLKIP, RNF113A (Congenital Exfoliative Erythroderma)
LMBR1 (Phocomelia Of Upper Limb)
ERBB2, TP53, VEGFA (Transitional Cell Carcinoma Metastatic)
EGFR, PIK3CA, PTEN (Cerebellar Granule Cell Hypertrophy And Megalencephaly)
HDC, NOD2 (Acute Intestinal Obstruction)
BRD2, CDH1, CTNNB1, MTRR, PRL, WEE2 (Primary Infertility)
APC, MUTYH, SDHD (Small Intestine Carcinoid)
PRMT5, PTGS2 (Oral Intraepithelial Neoplasia)
CHIT1, TLR2 (Candida Sepsis)
CCR4, CD4, GATA2, PLK2 (Hydroa Vacciniforme)
NOD2, PRL (Granulomatous Mastitis)
HLA-DRB1, RBM45 (Sclerosing Lymphocytic Lobulitis)
SELE (Corneal Defect)
HMGB1 (Neurological Infection)
GGTLC1, LOC102724197 (Portal Vein Obstruction)
IL1A, IL1B, NLRP3, PLAT, TNFRSF1B (Pleural Infection)
C9orf72, KRT14, TARDBP (Dermatopathia Pigmentosa Reticularis)
DDIT3, FUS, HLA-DOA (Myxoid Liposarcoma Metastatic)
CNGA2, PROK2, TENM1 (Congenital Anosmia)
CD47, GPX1 (Compensated Hemolytic Anemia)
ATP7B (Endemic Tyrolean Infantile Cirrhosis)
CD34, CDK4, MDM2, TRIO (Spindle Cell Liposarcoma)
ARL13B (Hypermetropia, Bilateral)
